ADTRP (Homo sapiens): relations recorded in curated interaction databases

ADTRP interacts with CMTM7 (IntAct/BioGRID) [PMID 32296183]; CREB3 (IntAct/BioGRID) [PMID 21516116, 31515488]; S100B (IntAct/BioGRID) [PMID 21516116]; TMED8 (IntAct/BioGRID) [PMID 32296183]; VTN (IntAct/BioGRID) [PMID 21988832].